Set: KEGG_MEDICUS_REFERENCE_DEPHOSPHORYLATION_OF_P_EIF2ALPHA
Species: Homo sapiens
Database: MSigDB 2026.2.Hs, KEGG MEDICUS pathways
Description: Pathway Definition from KEGG: (PP1C+PPP1R15A,PPP1R15B) -| (EIF2AK1,EIF2AK2,EIF2AK3,EIF2AK4). Dephosphorylation of p-eIF2alpha. Pathway ID: N02049. Pathway type: Reference. Pathway class: nt06552 Integrated stress response (ISR) signaling pathway.
Exact source: N02049

Members (9):
PPP1R15B, EIF2AK2, EIF2AK1, PPP1R15A, EIF2AK4, PPP1CC, PPP1CB, EIF2AK3, PPP1CA
